NCBP2-AS1
Homo sapiens, Enrichr library lncHUB lncRNA Co-Expression

Set type: genes whose expression correlates most with the named gene across public RNA-seq samples
Resource: https://amp.pharm.mssm.edu/lnchub/

Genes (100):
CDCA5, CDCA4, ACTL6A, GART, RUVBL1, GTF3C2, PAK2, GMPS, NIF3L1, NCBP2, SENP2, ABCF2, DHX9, CCNB2, POLR1B, RNF168, ALG3, TTK, RFC4, CSE1L, TPX2, PLK1, CKAP2L, WDR53, DDIAS,
CSTF2, CENPA, TUBA1C, DPH2, PCYT1A, CPSF3, BUB1, EXO1, RIOK1, FBXO45, PUS7, PDCD11, DSCC1, CSNK2A3, OPA1, MCM2, FXR1, CAD, WDCP, CDC25A, ZFP64, EIF4G1, RNASEH1, TOPBP1, PDCD10,
CIP2A, PSMD2, PIGX, TRMT10C, NOL10, DLGAP5, QTRT2, NCBP2AS2, CCT4, TWNK, NUP205, NCAPH, DVL3, LSG1, SPC25, PNPT1, CDC45, RAD51, DKC1, MFN1, MCM10, NOLC1, PNO1, KPNA2, RPL35A,
RACGAP1, INCENP, FANCD2OS, TBCCD1, KIF23, POLR2D, ZBTB9, UMPS, ECT2, URB2, SENP5, MRPL3, USP39, GTF2E1, RAN, NIFK, WDR43, FYTTD1, NAA50, CMSS1, HJURP, WDR12, XXYLT1, GINS1, ZNF639
